# umbilical cord blood

Organism: Homo sapiens
Source: TISSUES (Jensen lab), knowledge channel; confidence from 1 to 5
Aspect: BrendaTissueOBO

Blood from the umbilical cord of a newborn baby. This blood contains high concentrations of stem cells.

Genes annotated directly: confidence 4, UniProtKB-RC (340):
A8K0M9_HUMAN AASDH AASDHPPT AATF ABCB7 ADGRE1 AFF4 AHCY AHSA1 AHSP ALAS2 ALG5 AMZ2 ANAPC11 ANAPC15 AOAH ARF6 ARHGAP25 ARL6IP5 ASF1A ATP5MF ATP5MG ATP5MJ ATP5PD ATP6V1G1
ATRAID AUP1 BABAM1 BAZ1A BRF2 BRK1 BTD BTK BZW2 C1GALT1C1 C2orf15 CARD8 CCDC167 CCDC59 CCND3 CCRL2 CCT5 CD300A CD300LF CD68 CD84 CDK5RAP1 CFAP263 CHMP4A CHMP5
CIAO2B CKLF CLDND1 CLEC7A CNIH1 CNIH4 CNOT2 CNPY3 COA3 COMMD10 COMMD2 COMMD3 COMMD9 COPZ1 COQ9 COX16 CTBP2 CTDSPL2 CXXC5 CYLD CYP27A1 DAPP1 DCAF13 DCPS DDOST
DDX27 DNAJC8 DPH5 DYNLRB1 E2F6 E9PME4_HUMAN EEF1E1 EIF3K EIF3L EIF4E2 EIF6 ELP5 EMC4 ENO1 ERG28 EVI2B FARS2 FARSB FLVCR2 FMC1 FOXP1 FUCA1 FUT7 FXYD5 FYB1
FZD5 GATB GCDH GFI1B GINS2 GMFG GNG5 GOLGA7 GOSR1 GPSM3 GSKIP GSTK1 HACD3 HACL1 HAVCR2 HBA1 HBA2 HIGD1A HIKESHI HRH4 HUWE1 HYPK I3L0E3_HUMAN IFT25 IL12RB1
IMPA1 ING3 INIP IPO9 ITM2A JKAMP JTB KLF12 KLHDC3 LAMTOR2 LIPA LTAP1 LTN1 LUC7L2 LYPLA1 MACROH2A1 MAGOH MARCHF2 MED11 MED4 METTL2A MKRN2 MMADHC MMP9 MORF4L1
MPC1 MPDU1 MRPL18 MRPL22 MRPL27 MRPL30 MRPL32 MRPL33 MRPL37 MRPL38 MRPL42 MRPL48 MRPL51 MRPS17 MRPS23 MRPS24 MRPS28 MRPS7 MS4A7 MSRB1 MTCH2 MTERF4 MTFP1 MTM1 MTRES1
MYD88 MZB1 NACA NACA2 NCF2 NDUA7_HUMAN NDUFA2 NDUFA7 NDUFAF4 NDUFB1 NDUFB10 NDUFB2 NDUFB6 NDUFB8 NDUFB9 NDUFC1 NDUFC2 NDUFS5 NELFCD NHP2 NIP7 NIPSNAP3A NLRP3 NOP16 NOP58
NSFL1C NSMCE1 NT5C3A NUCB1 NUDT5 ORMDL1 ORMDL2 OSER1 OSTC OSTM1 OTUB1 P14 P2RX7 PAIP2 PARP9 PDZD11 PFDN2 PGD PGS1 PIGP PLA2G2D PMPCB PNISR PNRC2 POLR1C
POMP POP5 PPA2 PPBP PPHLN1 PPIF PPP1R15A PRKAA1 PRKD2 PRPF40A PSMA7 PSMC4 PTAFR PTCD1 PTPN6 PYURF RAB23 RABGAP1 RAN RANGRF RARG RBM22 RCL1 RFXANK RNF181
RPL26L1 RPL36 RRP36 RTCB RTN4 SAE1 SARAF SARNP SCFD1 SCIMP SDCCAG8 SDR42E1 SEC61G SETD2 SF3A2 SIGLEC15 SIRPB2 SLC2A5 SLC60A2 SLC7A7 SLMAP SMC3 SMIM24 SON SPAG7
SPCS1 SRRM2 SSU72 STAC STOML2 STX5 STXBP6 SUCNR1 SUPV3L1 SWAP70 TBC1D7 TBCA TBCK TECR TESPA1 TFIP11 THYN1 TIMM17B TIMM21 TMEM106A TMEM138 TMEM14C TMEM216 TMEM230 TMEM258
TMEM59 TMEM69 TMEM9 TRAPPC2L TRAPPC4 TRAPPC6A TRAT1 TRIAP1 TRMO TRMT112 TRNT1 TYROBP UBE2E3 UBE2J1 UFC1 UNC50 UQCR10 USP39 UXT VAMP5 VDAC3 VNN1 VOPP1 VPS26A VPS4B
VTA1 WDR73 ZC3H15 ZC3H7A ZC3HC1 ZCCHC17 ZCCHC7 ZDHHC17 ZMYM5 ZNF254 ZNF326 ZNF385A ZNF571 ZNF581 ZNF706

Identifier: BTO:0004053
Parent terms: is a blood
